microRNA set: nucleoside diphosphate metabolic process
Species: Homo sapiens
Database: miEAA, miRPathDB GO Biological process mature

microRNAs (19):
hsa-let-7b-5p hsa-miR-125a-5p hsa-miR-125b-5p hsa-miR-141-3p hsa-miR-18a-3p hsa-miR-199a-3p hsa-miR-200a-3p hsa-miR-22-3p hsa-miR-27a-3p hsa-miR-3177-3p hsa-miR-324-5p hsa-miR-34a-3p hsa-miR-34a-5p hsa-miR-423-3p hsa-miR-518c-3p hsa-miR-5681b hsa-miR-615-3p hsa-miR-93-5p hsa-miR-96-5p
